Organism: Homo sapiens
Source: Rat Genome Database disease ontology annotations
Evidence codes: IAGP association of genotype and phenotype

Genes annotated directly (7):
- BCOR (BCL6 corepressor): IAGP from ClinVar PMID:24705251
- NOTCH1 (notch receptor 1): IAGP from ClinVar PMID:26061751
- NOTCH2 (notch receptor 2): IAGP from ClinVar PMID:22006338
- PDGFRA (platelet derived growth factor receptor alpha): IAGP from ClinVar PMID:20129251; IAGP from ClinVar PMID:23752188; IAGP from ClinVar PMID:24705250
- PIK3CA (phosphatidylinositol-4,5-bisphosphate 3-kinase catalytic subunit alpha): IAGP from ClinVar PMID:15016963; IAGP from ClinVar PMID:22949682
- PIK3R1 (phosphoinositide-3-kinase regulatory subunit 1): IAGP from ClinVar PMID:19962665
- TP53 (tumor protein p53): IAGP from ClinVar PMID:12826609

Disease: diffuse glioma, H3 G34 mutant
A histone mutated tumor that has material basis in mutations in codon 34 of the H3 histone family 3A protein.
Identifier: DOID:0080880
Parent terms: is a histone mutated tumor
